Organism: Drosophila melanogaster
Source: Gene Ontology annotations
Aspect: cellular component
Evidence codes: IBA biological aspect of ancestor; IEA electronic annotation; IMP mutant phenotype; ISS sequence or structural similarity

Genes annotated directly (6):
- CG14270 (uncharacterized protein): part of, IMP PMID:40022150; IEA; ISS; IBA
- CG31229 (uncharacterized protein): part of, IEA; ISS; IBA
- Mulk (Multi-substrate lipid kinase): part of, ISS; IBA
- Tim10 (Translocase of inner membrane 10): part of, ISS; IBA
- Tim9a (Tim9a): part of, ISS
- Tim9b (Translocase of inner membrane 9b): part of, ISS

GO term: TIM22 mitochondrial import inner membrane insertion complex
A multi-subunit complex embedded in the mitochondrial inner membrane that mediates the inner membrane insertion of multi-transmembrane spanning proteins that contain internal targeting elements. In yeast cells, TIM22 is a 300-kDa complex, consisting of four membrane integral subunits, Tim22, Tim54, Tim18 and Sdh3, and a peripheral chaperone complex consisting of the small TIM proteins, Tim9-Tim10-Tim12.
Identifier: GO:0042721
Synonyms: mitochondrial inner membrane protein insertion complex; Tim22 complex
Parent terms: is a inner mitochondrial membrane protein complex
